Organism: Xenopus tropicalis
Source: Alliance of Genome Resources disease annotations
Evidence codes: IEA electronic annotation

Associated genes (1):
- cav1 (caveolin 1): implicated via orthology, IEA based on CAV1 (Hsa)

Disease: congenital generalized lipodystrophy type 3
A congenital generalized lipodystrophy that has material basis in an autosomal recessive mutation of CAV1 on chromosome 7q31.2.
Identifier: DOID:0111137
Synonyms: Berardinelli-Seip Congenital Lipodystrophy, Type 3; BSCL3; CGL3
Parent terms: is a congenital generalized lipodystrophy
